# Trisalicylate-Choline Action Pathway

Organism: Homo sapiens
Source: PathWhiz, Enrichment Map gene sets

Genes (29):
- AKR1C3 (aldo-keto reductase family 1 member C3)
- ALOX12 (arachidonate 12-lipoxygenase, 12S type)
- ALOX12B (arachidonate 12-lipoxygenase, 12R type)
- ALOX15 (arachidonate 15-lipoxygenase)
- ALOX15B (arachidonate 15-lipoxygenase type B)
- ALOX5 (arachidonate 5-lipoxygenase)
- CBR1 (carbonyl reductase 1)
- CYP2B6 (cytochrome P450 family 2 subfamily B member 6)
- CYP2C8 (cytochrome P450 family 2 subfamily C member 8)
- CYP2E1 (cytochrome P450 family 2 subfamily E member 1)
- CYP2J2 (cytochrome P450 family 2 subfamily J member 2)
- CYP2U1 (cytochrome P450 family 2 subfamily U member 1)
- CYP4A11 (cytochrome P450 family 4 subfamily A member 11)
- CYP4F2 (cytochrome P450 family 4 subfamily F member 2)
- CYP4F3 (cytochrome P450 family 4 subfamily F member 3)
- CYP4F8 (cytochrome P450 family 4 subfamily F member 8)
- EPHX2 (epoxide hydrolase 2)
- GGT1 (gamma-glutamyltransferase 1)
- GPX1 (glutathione peroxidase 1)
- LTA4H (leukotriene A4 hydrolase)
- LTC4S (leukotriene C4 synthase)
- PLA2G4B (phospholipase A2 group IVB)
- PRXL2B (peroxiredoxin like 2B)
- PTGDS (prostaglandin D2 synthase)
- PTGES (prostaglandin E synthase)
- PTGIS (prostaglandin I2 synthase)
- PTGS1 (prostaglandin-endoperoxide synthase 1)
- PTGS2 (prostaglandin-endoperoxide synthase 2)
- TBXAS1 (thromboxane A synthase 1)

Identifier: PW000680
